mitochondrial RNA metabolic process
Canis lupus familiaris, Gene Ontology annotations

The chemical reactions and pathways involving RNA transcribed from the mitochondrial genome and occurring in the mitochondrion.

Identifier: GO:0000959
Parent terms: is a RNA metabolic process
Child terms with annotated genes: mitochondrial RNA catabolic process (5); mitochondrial RNA processing (22); mitochondrial transcription (12); transcription initiation at mitochondrial promoter (4); transcription elongation by mitochondrial RNA polymerase (1); termination of mitochondrial transcription (2); tRNA aminoacylation for mitochondrial protein translation (7); mitochondrial mRNA processing (2); mitochondrial tRNA processing (11); mitochondrial RNA modification (10)
Aspect: biological process
Evidence codes: IEA electronic annotation

Genes annotated directly (1):
- FASTKD1 (FAST kinase domains 1): involved in, IEA

Further genes annotated to more specific terms (44):
A0A8I3PSZ3, AARS2, ANGEL2, C1QBP, CDK5RAP1, DARS2, EARS2, ELAC2, FASTK, FASTKD2, FASTKD3, FASTKD4, FASTKD5, FOXO3, GARS1, GTPBP3, HSD17B10, LRPPRC, MRPL12, MTERF1, MTERF2, MTERF3, MTO1, MTPAP, PDE12,
PNPT1, POLRMT, PRORP, PTCD1, REXO2, RPUSD4, SARS2, SLC25A33, SUPV3L1, TEFM, TFAM, TFB1M, TFB2M, TRMT10C, TRMT5, TRNT1, TRUB2, TWNK, WARS2
